PMC7801680-41598 2020 79740 MOESM5 ESM.xlsx-Table 5-Table 5 Genes Down Expressed AD Vs Normal In At Least Two Datasets
Homo sapiens, Enrichr library Rummagene signatures

Study: PMC7801680
Set type: gene sets mined from supplementary tables of open-access papers
Resource: https://rummagene.com/

Labelled down (1300):
ME3, ACTR10, AHRR, RBM11, TSPAN7, PDE10A, ATP6V1E1, PNOC, REPS2, SLC60A1, CSMD3, COPS7A, SATB2, RTN3, TRMT10C, GRHL1, CIRBP, TPRG1L, DRGX, GRIK1, HMOX2, CRACDL, ATP5PB, ENSA, ATL1,
TNFRSF18, SLC1A1, CPLX3, YWHAH, RASL11B, MAP7D2, OVOL2, KCNV1, DDX10, TMEM158, ELAVL2, CAMK4, PJA1, UBQLN1, AHNAK2, SLC4A10, ZNF334, ANKRD55, CKMT1A, SMYD3, SLC6A15, ATP6V1B2, P2RX2, GPR158, COPS4,
SEC61A2, TMEM178A, SLC25A45, SLF1, ST6GAL2, KIF12, FBXL2, DAB1, RPP40, YWHAZ, ACOT7, BRMS1L, DYNLL1, PLPPR5, FSTL5, UNC80, CAMK1, GPR12, SH3GL2, KLHL14, RASGRF1, VSTM2A, GAD2, LY6D, ATP2B2,
FFAR4, EPDR1, TXNDC9, NECAB1, ATP5IF1, SLC26A4, CHCHD7, GPI, CCDC34, BSN, UQCRC2, ICA1, HPCAL1, NEFM, EPHA5, TRIM54, NCALD, SLITRK3, DIRAS1, AMACR, CISD1, DNAH1, HERC1, AK6, AMY1C,
MAP2K4, OSBPL10, PCYOX1L, SLC35F3, PFN2, MEF2C, ATP5F1C, GPCPD1, BMPER, ZCCHC12, ATP6V1C1, MRPL30, GLRX2, TSPAN13, CDT1, CACNA1B, STAMBPL1, AP4B1, SMPD3, CLSTN3, DHRS7B, CDKL1, EIF2B3, FKBP1C, STAR,
BSCL2, SPATA31A5, NPAS4, ATP6V1A, CLSTN2, ETV1, GARIN5A, CACNB4, LOXHD1, SERTM1, TARBP1, SORBS2, SOWAHB, OLA1, LY6H, CFAP263, SCG3, IQGAP3, NREP, AMY2B, PARM1, SEC61G, SLC17A7, SMYD2, DSG3,
RASL10A, GABBR1, PANX1, OR2L13, FRMPD2B, AMPH, ST6GALNAC5, SHD, STRIP2, PIP5K1B, NIPAL2, PPP2R1A, TAFA1, ATP2A2, SRD5A1, UQCRHL, LHX6, NPTX2, NPTN, TMED3, AP2S1, SH3GL3, USP9Y, ARPP21, RPH3A,
BAG4, IPCEF1, OXR1, VWC2, B9D1, NAA20, ATP6AP1, PGAP1, TAC3, NIPSNAP1, NIT2, DLX1, GPX3, PRPS1, NRN1, PIANP, MOAP1, ELOC, ASPHD1, ITFG1, DLX6, SPRYD7, PCSK1N, AP3B2, HDC,
NDFIP2, BASP1, TMEM121B, CD99L2, SERPINF1, GABRG2, MYG1, TUSC3, VWC2L, BDH1, PCP4L1, EFR3B, ATP1A3, FFAR1, MFSD6, LGMN, ENTPD3, PRPS2, NAP1L3, DOK6, RANBP17, COL25A1, MAP1LC3B, ATP13A2, APOO,
SLC22A25, THOC3, CAMKK1, KLK7, STXBP1, TUBA3D, RBM3, AARSD1, FAM216A, ZNF365, SLC6A17, TBC1D9, ZNF382, ZDHHC3, LAMB1, SIDT1, PSMG1, NME5, LARGE1, NEDD4L, CDK5R2, SLC8A3, SMIM18, SUCNR1, NRXN3,
NEGR1, SNAP25, NDUFAF4, RBP4, KCTD4, NSG2, SUSD4, ST8SIA2, RGS4, DDX25, AP2M1, USP11, ELFN1, ZNF385B, CACNG3, SLC4A3, COPZ1, NELL1, PRTN3, ARHGAP20, MTCL1, KCNQ2, SLN, H2BC5, GULP1,
COG1, EEIG2, DGKI, RAB36, MAPK10, RTCA, SYNGR1, HPRT1, SLC12A5, NAV3, PLD3, PPFIA2, FBLN7, ZWILCH, STYK1, PGM2L1, LCN15, SPATA31A1, PKIB, SLC25A40, MRPL15, SLC32A1, CYRIA, LONRF2, SNCA,
CA10, PTH2R, TCEAL7, TMEM14A, EPCAM, PEX11B, ATP5F1B, UQCRFS1, DUSP6, ANO3, VTA1, CNIH3, BICDL2, PYY3, CDH18, DNAJC5G, STARD6, MAD2L1BP, HMGCLL1, POP7, IFT22, NECAP1, NPTX1, MEIS3P1, CDC40,
DOC2A, TYRP1, ATP6V0D1, TMEFF2, CADPS, LAMP5, GABRB2, UNC13C, RNF150, COX6C, ENPP5, SORCS3, ERICH3, RBFOX1, SLC25A14, BCAT1, MLLT11, KYAT3, NAPG, OR2W3, TMEM70, FAM3C, NDRG4, MAGEH1, IMMT,
G3BP2, MSANTD1, KIAA1549L, TUBA3C, PTPRN, C2CD2L, OPN3, EID2B, AP3M2, DRP2, GLCE, NLK, FIBP, INPP5F, UQCRH, TXN, KCNF1, GGCT, TUBB4B, BTC, WDR17, MICU3, HBD, DCBLD1, GRIA1,
MAP2K1, GRIA2, EFNB3, DMXL2, CORT, ARL4C, ANKRD50, TMEM132D, PRSS3P2, SLC10A4, PNMA2, ADAMTS20, CALML3, FBXW7, PAK3, GDPD1, CYP2C19, HAS1, SLC3A1, FGF13, CITED1, ALAS1, ELAPOR1, ORC5, NETO1,
CALB1, MOB4, NRBF2, MRPL37, FOSB, RXFP1, CDKN2D, ATP5MC3, KRT5, SCG2, FABP3, SPATA31A3, FGF12, EBNA1BP2, TUBB3, CLIP3, WNT10B, SHANK2, COL26A1, GPR83, MTMR7, NDUFA9, DNAAF11, NDN, RPGRIP1L,
EPHA4, ADRA1B, NPPC, NUDT10, PTPRT, GABBR2, SPATA31C1, RAB27B, CTXN3, SLC16A8, NPTXR, MYL7, RHD, COXFA4, PREPL, ADAM23, SEH1L, KCNH5, NSF, TUBG1, HPX, CCK, RASGRF2, CHRNA7, SORCS1,
ADCY1, KIF17, PLCB1, TSPYL5, PCDH7, MCHR1, MMD, SV2A, PRC1, SPHKAP, CCKBR, CUX2, TNNI3K, CACNB2, ADRA1D, TAFA2, B4GALT6, SLC25A11, SCN2B, GOLT1A, LRRC7, BHLHE22, ASAH2, C1QBP, UCHL1,
ACP2, ZNHIT3, TUBB2A, NDFIP1, KCNIP4, YJEFN3, PTPRO, GPR149, P2RX5, SLC1A6, LRFN5, NXPH1, MAPK9, AP2A2, LSM4, NT5DC3, ADCYAP1, EGR1, UBE2QL1, PLCL2, HCN1, SPRN, PPP1R2B, NEK2, HMGCS1,
MKRN1, GLT1D1, PCMT1, SYT13, SLC16A14, TSPYL1, SLC25A32, CYTH2, POLR3K, ZFAND2A, ATP5MC1, TGFBR3L, KCNQ3, LRRTM4, PLAAT1, GPR22, DCHS2, GLRA2, PTPRN2, RTN1, RBFOX2, PRMT8, CPNE4, C1QL3, CDH12,
CCDC184, ADAMTS8, PTK2B, RYR2, SCTR, TCERG1L, TMEM38A, NUPR2, EGR3, LRPPRC, CRYM, NKIRAS1, ADARB1, PPP1R7, CACNA2D1, ARPC5L, ANXA6, DTD1, DLK2, SUN3, NEUROD6, KREMEN2, CSNK2A1, ATOH7, KCNH1,
BDNF, ST8SIA3, PTPRR, PIN1, SLC22A9, ARMCX5, SDR16C5, RALYL, CBLN4, ALKBH6, CYP26B1, SYN1, ELMOD1, SPATA31A7, SYT1, ATP6V1H, GPRASP2, NXPH2, TM2D2, LIN7A, CNTNAP2, DYDC2, ATXN10, MET, CYP4X1,
RIMBP2, UCHL5, TRIM36, ARL6, VSTM2L, NAP1L5, IGSF21, PACSIN1, SUSD1, GRIA4, FBXO40, KCNJ6, CHCHD6, PRDM2, BAIAP2L2, SLC30A9, PPM1H, AHSG, IMP4, SLC22A10, PDCD2, CLEC2L, PRPH2, FXYD6P3, EIF3C,
DDN, EIF3CL, SPTBN2, CEP41, AKAP6, SYCE1, SEZ6L, PTGES3L-AARSD1, PCP4, PTS, LRRC8B, ZMAT4, PPP1R14C, PGBD5, FREM3, INSM1, AREL1, GDAP1, FAM163A, CLGN, TMEM203, MAGEL2, SLC39A5, YPEL4, FBLL1,
KCND2, KCNJ3, POLR3C, PPME1, FPGT-TNNI3K, RSPO2, CHML, TIMM17A, EGR4, BCAS2, REEP1, SPATA31E1, GRP, MTX2, FAM241B, SLC25A26, SMAP1, MYT1L, MRAP2, CRMP1, SLC16A6, JAZF1, GLRA3, CACNA1E, ZNRD2,
AMY2A, FAM162A, PVALB, PRKCZ, SGTB, SFTPA1, ALDOA, ATP8A2, UBE2T, SEZ6L2, ATP6V1G2, GOT1, LYPD6B, NRSN1, TRAPPC2L, GPR85, RFX8, PCDH8, HSPB3, RIIAD1, CACNA2D3, GDA, CCNH, HTR5A, IL36R,
FRMPD2, GFPT1, TRAPPC13, ERLEC1, SFTPA2, GJD2, DAW1, NRG3, GPR61, HTR2A, NCBP2AS2, CDH13, FAM81A, DRD5, SV2B, CKMT1B, VIP, XK, COPS3, SNRPN, ZBBX, SNX10, IARS1, HS6ST3, SLIT1,
SH2D5, RASAL1, PTP4A1, RGS7, ICAM5, LCLAT1, KCNQ5, KLHL35, PGAM4, RAN, SLC8A2, LRRC73, MRPL1, STX1B, RUSF1, CHGB, MRPS25, BFSP1, CDH22, RHEBL1, LINGO2, EPB41L4B, UNC79, CALY, TPBGL,
DCLK1, DIO2, PWWP3B, PPP4R4, TMEM200A, SULT4A1, RFX6, LIN7B, BTBD10, ATCAY, CPLX1, RIMKLA, HBB, FOCAD, GLRB, CHL1, TMEM163, XKR4, LRRC2, CLDN16, STX1A, TM7SF2, GLS, CMAS, DAPK1,
BEX4, HTR3B, OCA2, SLC2A13, PITHD1, LDB2, KCNS2, LNP1, KIF3C, STAM, GRM5, SRD5A3, EPHX4, TRUB1, CBLN2, BBS12, PLK2, KLF8, RBBP8NL, KLC1, SHROOM2, MAP1LC3B2, ERC2, STMN4, ACTN2,
PPM1E, DIRAS2, ASNS, TRAF5, KIFAP3, CHP1, PSMC3, SYT4, GLT8D2, CDK20, AZIN1, CORO1A, SPON2, LRRTM1, APEH, P2RX6, DNM1, TBC1D24, VSNL1, ACP1, RASGRP1, ANKRD34C, GABRA4, DYNLT3, EXOC6,
B3GALT2, NDUFA1, SCN3B, FAXC, SPEF1, PSMB7, MAK16, JPT1, RNF128, SYT16, FAM174B, EOLA2, HTR2C, PCDHAC2, ENC1, LANCL2, HSPA12A, DHRS11, SLC7A14, MYH4, FHL2, RGS17, CAMK1G, PLXNC1, NRGN,
TUBA1B, LYRM9, KHDC3L, JAKMIP1, SLC27A2, RTKN2, ZDHHC23, RIMS1, SPATA31A6, CYP24A1, PENK, RPS6KA6, RHO, FRMPD4, MOXD1, QPCT, SEMA3E, SERPINI1, DLG3, MCTS1, INA, NDST3, MEIS3, GALNTL5, GABRA6,
PAFAH1B1, TMEM178B, TRAPPC6B, PPEF1, LRTM2, SYNGR3, OCIAD2, STMN1, FBXO34, EIF5A2, IL1A, CHRM1, EID2, CDH8, EPB41L3, KCNG3, CACNA1G, NPY5R, GDAP1L1, CREG2, GRM8, NAPB, MYSM1, NWD2, SCAI,
CYP2C18, VLDLR, CHRM4, POP4, GRM7, WASF1, MDH1, TRHDE, DCAF4, UQCRC1, ZCCHC18, SLC39A10, SYN2, NTNG1, RGS8, KALRN, DLGAP1, TLN2, DOP1A, NKX6-3, RHOV, SPCS1, GRM1, CDK5R1, DNM1L,
OAT, TSTD1, ATRNL1, CALB2, FGF9, TIMM50, SOSTDC1, DGKB, EXTL1, ACOT8, EEF1E1, DUSP4, MPO, HECW1, MPPED2, ELOVL4, GABRD, DYNC1I1, PRKCE, DPP10, PTPN5, BEND5, DNAH9, NDUFA5, UQCRFS1P1,
NPY, TENM3, RAB3A, HPCAL4, FLRT3, AP1S1, NEK10, MANEAL, TAC1, OLFM4, GOLT1B, NAP1L2, SLC25A4, TFAP2E, TMEM35A, TMEM160, PRSS1, ZNF184, PGRMC1, SPINT2, B3GALNT1, PAK6, PGAM1, GSPT2, SLITRK4,
CNRIP1, CA11, TMEM130, RNF41, SNURF, BMPR2, BZW2, BMERB1, SYP, SUCLA2, CGREF1, EHD3, PDK3, ADTRP, BTBD8, ATP12A, BUB1B-PAK6, AASDHPPT, SYT5, ATP1A1, HPCA, GRIN2A, NSG1, RAB3C, GHITM,
PTPN3, BRWD1, NELL2, DNAJC30, ATP6V1D, WDR54, SLC17A6, SNAP91, LMO4, UNC5D, MDH2, NUDT11, GLOD4, SGSM1, TESPA1, ABCC12, CNR1, CAP2, MAGED1, CNTN5, NCEH1, PLPPR4, MLIP, CAMK2B, NDUFAB1,
NMNAT2, COX5B, NEU1, PPP2R2B, UNC13A, DACH2, TPI1, VPS50, DMAC1, NUDT2, PNMA8B, PNMA1, DYNC2LI1, OPCML, IGF1, CPNE5, CAMKV, FHIP1B, CHN1, VDAC1, TMEM169, GABRB3, FAR2, ROGDI, ANKRD39,
KIAA0513, MEST, ATP2B1, COX5A, KCNH3, PCLO, KCNAB1, NMU, SNCB, GABRA1, ANKRD34A, HS6ST2, GARNL3, STXBP5L, CX3CL1, CALHM1, SHC3, GSS, DUSP2, TBC1D30, GAP43, PRKCD, PNMA5, KRT83, PPP1R2P1,
SGIP1, SMIM17, CDH10, KCNT2, TUBB, OTOGL, TRAPPC5, PRKCB, PYY, DOCK3, SPTSSB, MAGEE1, DCTN3, MCAT, SLC25A12, GUCY1B1, PREP, GALNT17, PSMA5, ADGRB3, PGAP4, SLC30A3, FAHD1, ACTL6B, HAPLN1,
PNMA8A, AKAP5, GRIK2, ZMAT2, WIF1, ACTR3B, MAD2L1, STMN2, THY1, SCAMP5, SEMA4F, LMTK2, FKBP1B, DYNC1LI1, TRNP1, PDGFD, SVOP, AMY1A, PPP3R1, DLGAP2, SCOC, MYB, NRXN1, ARHGAP32, CCDC136,
SPDEF, PRSS2, AP4S1, OLFM3, CHRM3, ST8SIA5, NEFL, FXYD7, PMM1, PYCR3, CRH, FAM131A, GFRA2, AGK, AAGAB, TOMM20, ALOX12B, EEF1A2, GPR88, OXCT1, PABPC1L2B, MAST3, CA4, PCSK1, HENMT1,
PNCK, OPRL1, PTHLH, SLIT3, TMEM132B, FNDC5, RPS4X, HUNK, PHYHIP, SST, DCAF4L2, CELF6, ARL4D, CLVS1, RAP1GDS1, ERFE, CMSS1, C1QTNF4, SEZ6, RUNDC1, ATP6V0B, OPA1, ORC3, PGK1, GPRASP1,
SCN2A, SNCG, TMEM65, GABRA5, ENTPD6, F7, ROBO2, CHRFAM7A, ARHGEF9, GNG2, ASTN1, SYNJ1, FKBP1A, PLEKHB2, CRHBP, ZRANB3, PPP3CB, SCN8A, CIAPIN1, GLS2, R3HDM1, TASP1, ANKMY2, AQP11, GABARAPL1,
RAB3B, SLITRK5, HMGCR, CLEC4G, NAPA, ASS1, RFK, CLSPN, CARTPT, VGF, PDP1, RHBDD2, AK5, FXYD6, SSTR1, SYTL5, ADAMTS3, MRTO4, PJA2, LNX1, ABRACL, SEMA5B, GABRA3, ADAM11, PPDPF,
DLD, SPATA31C2, FAM78B, BEX1, RIT2, CDH9, SYNPR, CCNA1, PPL, PAK1, HMCN2, MAP1LC3A, RAB9B, RHCE, COL5A2, PNMA3, DCAF4L1, NRIP3, NETO2, CD200, TBC1D7, NME1, HOPX, TTC9, MSH2,
BEX2, PDE1B, GRIA3, SLC9A6, NGEF, TMEM198, PPP1R2, PRKCG, PTCD2, ADAMTSL1, TRIM37, ENO2, GABARAPL3, MCF2, CES4A, SAMD12, CSNK2A3, RNFT2, ARMCX5-GPRASP2, KCNB2, DCAF6, PLEKHG5, MEIS3P2, RCAN2, HMGN2,
LANCL3, ROS1, FARSB, CYP2C9, EOLA1, GAD1, MRPS30, CITED2, B4GAT1, TSPYL6, TUBA4A, STAT4, CA9, GALNT18, TMEM196, GNG3, DPP6, CNGB1, MKRN4P, AMY1B, NEUROD1, MAEL, SLC44A5, NBEA, GSKIP,
PRRG3, SCG5, PCSK2, LDHA, KRT222, LBH, NDUFAF5, PSMD8, ELAVL4, PDE1A, DNAJC12, UPK2, HOOK1, IL12RB2, PRSS3, SRSF12, TAGLN3, POLR3A, TMOD1, CDK5, CAMK2D, ADGRA1, MAL2, OLFM1, RAB6B
